Organism: Macaca mulatta
Source: Gene Ontology annotations
Aspect: biological process
Evidence codes: IEA electronic annotation

Genes annotated directly (1):
- PALS1 (protein associated with LIN7 1, MAGUK p55 family member): involved in, IEA

GO term: protein localization to myelin sheath abaxonal region
Any process in which a protein is transported to, and/or maintained in, the abaxonal region of the myelin sheath. The abaxonal region is the region of the myelin sheath furthest from the axon.
Identifier: GO:0035750
Synonyms: protein localisation to myelin sheath abaxonal region
Parent terms: is a intracellular protein localization
